microRNA set: HBV
Species: Homo sapiens
Database: miEAA, MNDR precursor

microRNAs (412):
hsa-mir-661, hsa-mir-27b, hsa-mir-3196, hsa-mir-545, hsa-mir-31, hsa-mir-181c, hsa-mir-425, hsa-mir-376c, hsa-mir-4306, hsa-mir-197, hsa-mir-1183, hsa-mir-922, hsa-mir-379, hsa-mir-98, hsa-mir-200c, hsa-mir-186, hsa-mir-1245a, hsa-mir-3151, hsa-mir-942, hsa-mir-29a, hsa-mir-422a, hsa-mir-944, hsa-mir-18b, hsa-mir-1301, hsa-mir-542,
hsa-mir-185, hsa-mir-449c, hsa-mir-92b, hsa-mir-640, hsa-mir-504, hsa-mir-10b, hsa-mir-660, hsa-mir-499b, hsa-mir-518e, hsa-mir-30b, hsa-mir-411, hsa-mir-621, hsa-mir-544a, hsa-mir-325, hsa-mir-363, hsa-mir-148b, hsa-mir-3940, hsa-mir-1231, hsa-mir-603, hsa-mir-15a, hsa-mir-485, hsa-mir-622, hsa-mir-628, hsa-mir-758, hsa-mir-617,
hsa-mir-885, hsa-mir-498, hsa-mir-208a, hsa-mir-520b, hsa-mir-204, hsa-mir-1909, hsa-mir-518b, hsa-mir-513b, hsa-let-7e, hsa-mir-297, hsa-mir-520d, hsa-mir-139, hsa-let-7c, hsa-mir-375, hsa-mir-107, hsa-mir-619, hsa-mir-381, hsa-mir-652, hsa-mir-449a, hsa-mir-33b, hsa-mir-495, hsa-mir-302c, hsa-mir-346, hsa-mir-200b, hsa-mir-584,
hsa-mir-551a, hsa-mir-769, hsa-mir-561, hsa-mir-497, hsa-mir-1249, hsa-mir-708, hsa-mir-483, hsa-mir-488, hsa-mir-382, hsa-mir-22, hsa-mir-1224, hsa-mir-1229, hsa-mir-302b, hsa-mir-2110, hsa-mir-95, hsa-mir-10a, hsa-mir-2355, hsa-mir-1471, hsa-mir-378e, hsa-mir-183, hsa-mir-210, hsa-mir-1245b, hsa-mir-874, hsa-mir-146a, hsa-mir-517a,
hsa-mir-143, hsa-mir-1915, hsa-mir-424, hsa-mir-493, hsa-mir-3148, hsa-mir-410, hsa-mir-608, hsa-mir-630, hsa-mir-635, hsa-mir-519d, hsa-mir-192, hsa-mir-147a, hsa-mir-371a, hsa-mir-106b, hsa-mir-590, hsa-mir-642b, hsa-mir-1299, hsa-mir-616, hsa-mir-374b, hsa-mir-302a, hsa-mir-99b, hsa-let-7g, hsa-mir-490, hsa-mir-15b, hsa-mir-2861,
hsa-mir-342, hsa-mir-148a, hsa-mir-130b, hsa-mir-517c, hsa-mir-760, hsa-mir-544b, hsa-mir-96, hsa-mir-1275, hsa-mir-935, hsa-mir-150, hsa-mir-451a, hsa-mir-583, hsa-mir-106a, hsa-mir-365a, hsa-mir-1322, hsa-mir-378b, hsa-mir-663a, hsa-mir-589, hsa-mir-181d, hsa-mir-3186, hsa-mir-646, hsa-mir-625, hsa-mir-299, hsa-mir-1179, hsa-mir-636,
hsa-mir-615, hsa-mir-376b, hsa-mir-130a, hsa-mir-638, hsa-mir-450b, hsa-mir-599, hsa-mir-301a, hsa-mir-191, hsa-mir-361, hsa-mir-1297, hsa-mir-144, hsa-mir-193b, hsa-mir-23b, hsa-mir-320a, hsa-mir-601, hsa-mir-335, hsa-mir-93, hsa-mir-650, hsa-mir-99a, hsa-mir-1273c, hsa-mir-28, hsa-mir-302e, hsa-mir-451b, hsa-mir-582, hsa-mir-596,
hsa-mir-378i, hsa-mir-507, hsa-mir-659, hsa-mir-1271, hsa-mir-523, hsa-mir-23a, hsa-mir-195, hsa-mir-602, hsa-mir-136, hsa-mir-34b, hsa-mir-145, hsa-mir-142, hsa-mir-149, hsa-mir-518f, hsa-mir-367, hsa-mir-141, hsa-mir-593, hsa-mir-328, hsa-mir-135b, hsa-mir-373, hsa-mir-154, hsa-mir-431, hsa-mir-1202, hsa-mir-663b, hsa-mir-675,
hsa-mir-452, hsa-mir-383, hsa-mir-570, hsa-mir-1236, hsa-mir-511, hsa-mir-1227, hsa-mir-627, hsa-mir-502, hsa-mir-26b, hsa-mir-567, hsa-mir-1303, hsa-mir-378h, hsa-mir-600, hsa-mir-409, hsa-mir-17, hsa-mir-202, hsa-mir-657, hsa-mir-362, hsa-mir-25, hsa-mir-190b, hsa-mir-1256, hsa-mir-548b, hsa-mir-378a, hsa-mir-27a, hsa-mir-598,
hsa-mir-524, hsa-mir-1207, hsa-mir-611, hsa-mir-938, hsa-mir-337, hsa-mir-499a, hsa-mir-211, hsa-mir-214, hsa-mir-1258, hsa-mir-624, hsa-mir-134, hsa-mir-326, hsa-mir-34a, hsa-mir-151a, hsa-mir-372, hsa-mir-520h, hsa-mir-1247, hsa-mir-1246, hsa-mir-370, hsa-mir-4257, hsa-mir-190a, hsa-mir-572, hsa-mir-671, hsa-mir-377, hsa-mir-520c,
hsa-mir-1266, hsa-mir-30a, hsa-mir-711, hsa-mir-224, hsa-mir-767, hsa-mir-21, hsa-mir-654, hsa-mir-595, hsa-mir-378f, hsa-mir-571, hsa-mir-487a, hsa-mir-125a, hsa-mir-140, hsa-mir-633, hsa-mir-592, hsa-mir-489, hsa-mir-612, hsa-mir-526b, hsa-mir-519e, hsa-mir-642a, hsa-mir-487b, hsa-mir-345, hsa-mir-519b, hsa-mir-574, hsa-mir-1181,
hsa-mir-522, hsa-mir-330, hsa-mir-491, hsa-mir-500b, hsa-mir-320e, hsa-mir-208b, hsa-mir-506, hsa-mir-132, hsa-mir-338, hsa-mir-718, hsa-mir-384, hsa-mir-152, hsa-mir-216b, hsa-mir-765, hsa-mir-300, hsa-mir-187, hsa-mir-520f, hsa-mir-510, hsa-mir-610, hsa-mir-503, hsa-mir-494, hsa-mir-539, hsa-mir-378g, hsa-mir-369, hsa-mir-605,
hsa-mir-575, hsa-mir-668, hsa-mir-591, hsa-mir-296, hsa-mir-433, hsa-mir-133b, hsa-mir-339, hsa-mir-217, hsa-mir-182, hsa-mir-205, hsa-mir-365b, hsa-mir-32, hsa-mir-1323, hsa-mir-1293, hsa-mir-1234, hsa-mir-658, hsa-mir-500a, hsa-mir-508, hsa-mir-1260a, hsa-mir-155, hsa-mir-520g, hsa-let-7d, hsa-mir-648, hsa-mir-3163, hsa-mir-181a-2,
hsa-mir-324, hsa-mir-212, hsa-mir-221, hsa-mir-340, hsa-mir-766, hsa-mir-1290, hsa-mir-637, hsa-mir-629, hsa-mir-432, hsa-mir-564, hsa-mir-577, hsa-mir-378c, hsa-mir-632, hsa-mir-484, hsa-mir-215, hsa-mir-188, hsa-mir-222, hsa-mir-421, hsa-mir-298, hsa-mir-18a, hsa-mir-423, hsa-mir-532, hsa-mir-492, hsa-mir-100, hsa-mir-331,
hsa-mir-223, hsa-mir-374a, hsa-mir-1287, hsa-mir-641, hsa-mir-933, hsa-mir-647, hsa-mir-520e, hsa-mir-513c, hsa-mir-1827, hsa-mir-151b, hsa-mir-193a, hsa-mir-455, hsa-mir-744, hsa-mir-1469, hsa-mir-501, hsa-mir-198, hsa-mir-614, hsa-mir-873, hsa-mir-548c, hsa-mir-519c, hsa-mir-122, hsa-mir-30e, hsa-mir-527, hsa-mir-33a, hsa-mir-1228,
hsa-mir-505, hsa-mir-1286, hsa-mir-449b, hsa-mir-448, hsa-mir-146b, hsa-mir-662, hsa-mir-302d, hsa-mir-29c, hsa-mir-301b, hsa-mir-323a, hsa-mir-200a, hsa-mir-518c, hsa-mir-525, hsa-mir-302f, hsa-mir-199b, hsa-mir-552, hsa-mir-1180, hsa-mir-126, hsa-mir-196b, hsa-mir-569, hsa-mir-30d, hsa-mir-1305, hsa-mir-454, hsa-mir-147b, hsa-mir-429,
hsa-mir-1296, hsa-mir-34c, hsa-mir-655, hsa-let-7i, hsa-mir-20b, hsa-mir-557, hsa-mir-216a, hsa-mir-19a, hsa-mir-323b, hsa-mir-127, hsa-mir-520a, hsa-mir-20a
